Organism: Homo sapiens
Source: ChEA3 tissue library, all tissues
Content: genes co-expressed with the factor in samples of this tissue

Co-expressed genes (300):
ZIC2, USP44, SEPHS1, LIN28A, VRTN, POLR3G, LRRN1, SALL2, TERF1, TRIM71, L1TD1, SLC16A1, PHC1, HMGB3, CECR2, KNOP1, FZD7, CNMD, LARP7, SLC7A3, PSIP1, SEMA6A, NLGN4X, NASP, POU5F1B,
CYP2S1, GLI2, NLN, DNMT3B, CDC25A, CTBP2, IGF2BP1, IGF2BP3, ZFP42, ZSCAN10, NUCKS1, SINHCAF, GULP1, LIN28B, RBPMS2, XRCC5, SNRPF, HELLS, TCF7L1, JADE1, PAICS, PODXL, C13orf42, JARID2, RCOR2,
FGFR1, CBX2, RPL39L, CBX1, NPM1, UGP2, SMARCC1, CD24, PSAT1, NR6A1, GPC4, DPPA4, EPHA1, RCC2, PTMA, CSRP2, ENAH, HHLA1, ABHD12B, ZIC3, MYH10, APELA, QSER1, SLIRP, SSB,
HNRNPA1, CRIPTO, ANKRD18CP, LDHB, MTA3, RP11-240B13.2, RP11-486M3.3, VASH2, POU5F1, CLDN6, MFAP2, TEAD2, PRDM14, TET1, ZNF423, AASS, DHFR, PARP1, FRAS1, MSH2, ZNF281, VANGL2, HNRNPD, ERVMER34-1, TMEM97,
SNRPD1, LOC102724560, ANOS1, RND2, SFRP1, SLC39A10, TRIM24, HSPE1, IL17RD, SOX2, CACHD1, NANOG, HIP1, RAN, CHD7, GPR176, KLHL23, MIS18A, PPAT, HNRNPA2B1, DEPDC1B, ARID3B, IPO5, SNRPN, HOMER1,
ZNF121, CKS1B, PAWR, PRPF40A, FKBP3, CNTNAP2, YWHAE, KHDRBS1, G3BP1, SALL4, CKS2, FOXD3, COL4A6, RRAS2, H2AZ1, SMO, HMGB1, SSBP1, RFC4, TGIF1, NAP1L1, BCAT1, ADAMTS19, WWC2, GINS1,
NDUFS5, IGF2BP2, AKIRIN1, FBN3, DEK, ZNF48, BEX3, PLA2G3, CENPV, LRRK1, TENT5B, CENPW, SERBP1, WDHD1, MAD2L1, PCGF2, ZNF738, DNMT3A, SNRPG, RFC3, SUMO1, SNRPE, COX7C, ZIC1, PHGDH,
PARPBP, GJC1, FZD3, RASL11B, POU2F1, NKAIN1, RAD51AP1, PARD3, SKIDA1, BEND3, ADGRL2, SALL1, TCOF1, SUMO2, PTPRG, HAUS1, CIB2, EEF1E1, SET, SARNP, CRIPTO3, MEX3A, MDK, FOXH1, SEM1,
CACNG7, BCL9, GMNN, CBS, SRRM1, GABRB3, SFRP2, HMGA2, TMA16, GINS2, NIPSNAP1, CBX5, LSM6, HMGN3, SDK2, HES3, AK4, CNIH4, ZNF589, HSPD1, CLSPN, HLA-DPB2, PSMA4, TDRP, TMEM258,
RP11-701H24.9, SKA3, RP4-613B23.5, GLDC, MGST1, DSCC1, CCNB1, CCNG1, ARMCX2, FGFR2, KLHDC7A, LARS1, BUB1, WASF3, BLM, ZNF462, HDAC2, HESX1, HSP90AB1, ABRACL, SNRPD3, CENPU, PANK1, LSM3, DDX18,
BUB1B, EIF1AX, GLO1, SFPQ, PHC1P1, G2E3, ACVR2B, MDN1, OTX2, ZNF398, TMA7, RIF1, LARGE2, TFAM, TRIML2, MID1, ALDH7A1, H3-3A, CA14, PFAS, SNRPD2, NT5DC2, ADNP2, PIMREG, ACAT2,
AUTS2, NDUFB4, CDC6, CHEK1, MCM4, KIF26A, HNRNPA0, GCSH, MAD2L2, MTF2, RPL36A, PRPS1, COL26A1, TCF7L2, RP11-471G13.2, NUDT15, GLI3, CENPK, ILF3, MCM10, U2SURP, UNG, BMPR1A, EXTL2, TNRC6A

Transcription factor: ZIC5 (Zic family zinc finger 5)
